Organism: Homo sapiens
Source: Enrichr library Rummagene transcription factors
Set type: gene sets mined from supplementary tables of open-access papers
Resource: https://rummagene.com/

Genes (141):
- ABCA6 (ATP binding cassette subfamily A member 6)
- ABCC9 (ATP binding cassette subfamily C member 9)
- ACOX2 (acyl-CoA oxidase 2)
- ACSS3 (acyl-CoA synthetase short chain family member 3)
- ADAMTS2 (ADAM metallopeptidase with thrombospondin type 1 motif 2)
- ADAMTS5 (ADAM metallopeptidase with thrombospondin type 1 motif 5)
- ADPRH (ADP-ribosylarginine hydrolase)
- AKR1C1 (aldo-keto reductase family 1 member C1)
- AKR1C2 (aldo-keto reductase family 1 member C2)
- AKR1C3 (aldo-keto reductase family 1 member C3)
- AKR1C4 (aldo-keto reductase family 1 member C4)
- ALDH1A3 (aldehyde dehydrogenase 1 family member A3)
- ANKH (ANKH inorganic pyrophosphate transport regulator)
- ARHGEF3 (Rho guanine nucleotide exchange factor 3)
- BEST1 (bestrophin 1)
- BHMT2 (betaine--homocysteine S-methyltransferase 2)
- C1R (complement C1r)
- C1RL (complement C1r subcomponent like)
- C1S (complement C1s)
- C3 (complement C3)
- CCL28 (C-C motif chemokine ligand 28)
- CCN5 (cellular communication network factor 5)
- CD302 (CD302 molecule)
- CD74 (CD74 molecule)
- CHI3L1 (chitinase 3 like 1)
- CLU (clusterin)
- CMKLR1 (chemerin chemokine-like receptor 1)
- CNPPD1 (cyclin Pas1/PHO80 domain containing 1)
- COL14A1 (collagen type XIV alpha 1 chain)
- COX7A1 (cytochrome c oxidase subunit 7A1)
- CREG1 (cellular repressor of E1A stimulated genes 1)
- CRISP1 (cysteine rich secretory protein 1)
- CRLF1 (cytokine receptor like factor 1)
- CSF1 (colony stimulating factor 1)
- CTSK (cathepsin K)
- CYP1B1 (cytochrome P450 family 1 subfamily B member 1)
- DCLK1 (doublecortin like kinase 1)
- DHRS3 (dehydrogenase/reductase 3)
- DIRAS1 (DIRAS family GTPase 1)
- DLX3 (distal-less homeobox 3)
- DNAAF11 (dynein axonemal assembly factor 11)
- DPT (dermatopontin)
- EIF4G2 (eukaryotic translation initiation factor 4 gamma 2)
- ENPP2 (ectonucleotide pyrophosphatase/phosphodiesterase 2)
- ESM1 (endothelial cell specific molecule 1)
- EXOSC5 (exosome component 5)
- EYA2 (EYA transcriptional coactivator and phosphatase 2)
- FAM180A (family with sequence similarity 180 member A)
- FNDC1 (fibronectin type III domain containing 1)
- GALNT12 (polypeptide N-acetylgalactosaminyltransferase 12)
- GCNT1 (glucosaminyl (N-acetyl) transferase 1)
- GPNMB (glycoprotein nmb)
- GUK1 (guanylate kinase 1)
- GYPA (glycophorin A (MNS blood group))
- GYPB (glycophorin B (MNS blood group))
- GYPE (glycophorin E (MNS blood group))
- H1-0 (H1.0 linker histone)
- HLA-DMA (major histocompatibility complex, class II, DM alpha)
- HLA-DRB1 (major histocompatibility complex, class II, DR beta 1)
- HLA-DRB3 (major histocompatibility complex, class II, DR beta 3)
- HLA-DRB4 (major histocompatibility complex, class II, DR beta 4)
- HLA-DRB5 (major histocompatibility complex, class II, DR beta 5)
- HSPB7 (heat shock protein family B (small) member 7)
- ID3 (inhibitor of DNA binding 3)
- IFITM2 (interferon induced transmembrane protein 2)
- IFITM3 (interferon induced transmembrane protein 3)
- IGFBP3 (insulin like growth factor binding protein 3)
- IK (IK cytokine)
- IL1R1 (interleukin 1 receptor type 1)
- IL34 (interleukin 34)
- ILF2 (interleukin enhancer binding factor 2)
- ISLR (immunoglobulin superfamily containing leucine rich repeat)
- JTB (jumping translocation breakpoint)
- KCND2 (potassium voltage-gated channel subfamily D member 2)
- KCNJ15 (potassium inwardly rectifying channel subfamily J member 15)
- KCNK2 (potassium two pore domain channel subfamily K member 2)
- KREMEN1 (kringle containing transmembrane protein 1)
- LBH (LBH regulator of Wnt signaling pathway)
- LIPK (lipase family member K)
- LPXN (leupaxin)
- LRMDA (leucine rich melanocyte differentiation associated)
- LRRC2 (leucine rich repeat containing 2)
- LTBP2 (latent transforming growth factor beta binding protein 2)
- LY96 (lymphocyte antigen 96)
- MILR1 (mast cell immunoglobulin like receptor 1)
- MR1 (major histocompatibility complex, class I-related)
- MTSS1 (MTSS I-BAR domain containing 1)
- MYO1D (myosin ID)
- NDNF (neuron derived neurotrophic factor)
- NDUFAF3 (NADH:ubiquinone oxidoreductase complex assembly factor 3)
- NFASC (neurofascin)
- NKAPL (NFKB activating protein like)
- NNMT (nicotinamide N-methyltransferase)
- NSMCE1 (NSE1 component of SMC5/6 complex)
- OR1Q1 (olfactory receptor family 1 subfamily Q member 1)
- P2RY6 (pyrimidinergic receptor P2Y6)
- PAPPA2 (pappalysin 2)
- PARP3 (poly(ADP-ribose) polymerase family member 3)
- PAXX (PAXX non-homologous end joining factor)
- PDE1A (phosphodiesterase 1A)
- PDE4DIP (phosphodiesterase 4D interacting protein)
- PENK (proenkephalin)
- PLBD1 (phospholipase B domain containing 1)
- PMP22 (peripheral myelin protein 22)
- PODN (podocan)
- PRG4 (proteoglycan 4)
- PROS1 (protein S)
- PURA (purine rich element binding protein A)
- PXMP4 (peroxisomal membrane protein 4)
- RBP4 (retinol binding protein 4)
- RCN3 (reticulocalbin 3)
- RNH1 (ribonuclease/angiogenin inhibitor 1)
- ROS1 (ROS proto-oncogene 1, receptor tyrosine kinase)
- RPL13 (ribosomal protein L13)
- RPL28 (ribosomal protein L28)
- SCFD2 (sec1 family domain containing 2)
- SERPINA1 (serpin family A member 1)
- SERPING1 (serpin family G member 1)
- SFRP4 (secreted frizzled related protein 4)
- SH2D4A (SH2 domain containing 4A)
- SHISAL1 (shisa like 1)
- SHOX2 (SHOX homeobox 2)
- SLC31A2 (solute carrier family 31 member 2)
- SMAD6 (SMAD family member 6)
- SMOC1 (SPARC related modular calcium binding 1)
- SOD3 (superoxide dismutase 3)
- STAT1 (signal transducer and activator of transcription 1)
- STEAP1 (STEAP family member 1)
- STEAP1B (STEAP family member 1B)
- STEAP2 (STEAP2 metalloreductase)
- STEAP4 (STEAP4 metalloreductase)
- STOM (stomatin)
- TBX15 (T-box transcription factor 15)
- TBX18 (T-box transcription factor 18)
- TNFRSF11B (TNF receptor superfamily member 11b)
- VAMP5 (vesicle associated membrane protein 5)
- VCAM1 (vascular cell adhesion molecule 1)
- VSTM4 (V-set and transmembrane domain containing 4)
- XAF1 (XIAP associated factor 1)
- ZEB2 (zinc finger E-box binding homeobox 2)
- ZFP3 (ZFP3 zinc finger protein)

Set: PMC4266008-mmc3.xlsx-iPS-MSC Vs MSC-Unnamed 7 MSC
Study: PMC4266008
